Organism: Homo sapiens
Source: miEAA, GO Annotations indirect mature

microRNAs (3):
hsa-miR-181b-5p, hsa-miR-20a-5p, hsa-miR-324-5p

microRNA set: histone H2AQ104 methyltransferase activity (GO:1990259)
